2',3'-cyclic-nucleotide 3'-phosphodiesterase activity
Bos taurus, Gene Ontology annotations

Catalysis of the reaction: nucleoside 2',3'-cyclic phosphate + H2O = nucleoside 2'-phosphate.

Identifier: GO:0004113
Synonyms: 2',3'-cyclic nucleotide 3'-phosphodiesterase activity
Parent terms: is a cyclic-nucleotide phosphodiesterase activity
Aspect: molecular function
Evidence codes: IBA biological aspect of ancestor; IDA direct assay; IEA electronic annotation

Genes annotated directly (1):
- CNP (2',3'-cyclic nucleotide 3' phosphodiesterase): enables, IDA PMID:6272743; IEA; IBA
